Structure: posterior communicating artery
Species: Danio rerio
Database: Alliance of Genome Resources curated wild-type expression
Description: An artery that connects caudal division of the internal carotid artery and the basal communicating artery to the basilar artery.
Identifier: ZFA:0005001
Synonyms: caudal communicating segment; PCA; PCS; posterior communicating segment of the basilar artery
Parent terms: is a artery
Aspect: zebrafish anatomy

Genes expressed here (3):
- cyp1a (cytochrome P450, family 1, subfamily A): (Hatching:Long-pec, RNA in situ) PMID:28817646
- dll4 (delta like canonical Notch ligand 4): (Pharyngula:Prim-25, RNA in situ) PMID:25969392
- eng (endoglin): (Hatching:Long-pec, RNA in situ) PMID:28530658
